Relations of Homo sapiens DGKG in MSigDB transcription factor motif sets, through Pathway Commons

DGKG has its expression controlled by CREB1; MAZ; MTF1; ONECUT1; POU2F1; POU3F2; SRF; TCF3; TFAP2A; TFAP2C; ZEB1.